Gene list: wnt8b
Organism: Homo sapiens
Source: Harmonizome dataset GeneRIF Biological Term Annotations
Set type: biological term
Association: gene-biological term associations from literature-supported statements describing functions of genes
Measurement: association by literature curation
wingless-type MMTV integration site family, member 8B. The WNT gene family consists of structurally related genes which encode secreted signaling proteins. These proteins have been implicated in oncogenesis and in several developmental processes, including regulation of cell fate and patterning during embryogenesis. This gene is a member of the WNT gene family. It encodes a protein which shows 95%, 86% and 71% amino acid identity to the mouse, zebrafish and Xenopus Wnt8B proteins, respectively. The expression patterns of the human and mouse genes appear identical and are restricted to the developing brain. The chromosomal location of this gene to 10q24 suggests it as a candidate gene for partial epilepsy. [provided by RefSeq, Jul 2008] (NCBI Entrez Gene Database, 7479)

Genes (5):
- SHH (sonic hedgehog signaling molecule)
- GATA6 (GATA binding protein 6)
- POU5F1 (POU class 5 homeobox 1)
- WNT8B (Wnt family member 8B)
- GATA3 (GATA binding protein 3)
